GO term: cytoplasmic microtubule
Species: Saccharomyces cerevisiae S288C
Database: Gene Ontology annotations
Description: Any microtubule in the cytoplasm of a cell.
Identifier: GO:0005881
Parent terms: is a microtubule; part of cytoplasm
Child terms with annotated genes: astral microtubule (5); cortical microtubule (1); cytoplasmic microtubule plus-end (1)
Aspect: cellular component
Evidence codes: IBA biological aspect of ancestor; IDA direct assay

Genes annotated directly (14):
- BIM1 (microtubule-binding protein BIM1): is active in, IBA | located in, IDA PMID:10352017
- CDC11 (septin CDC11): located in, IDA PMID:18826657
- CIK1 (Cik1p): located in, IDA PMID:8106549
- DYN1 (dynein heavy chain): is active in, IBA | located in, IDA PMID:12566428; IDA PMID:15965467
- DYN2 (dynein light chain): located in, IDA PMID:21633107
- DYN3 (dynein light intermediate chain): located in, IDA PMID:14764870; IDA PMID:15642746
- KAR3 (Kar3p): located in, IDA PMID:2138512
- KAR9 (Kar9p): located in, IDA PMID:26906737
- KIP2 (Kip2p): located in, IDA PMID:9693366
- KIP3 (tubulin-dependent ATPase KIP3): located in, IDA PMID:9693366
- NDL1 (Ndl1p): located in, IDA PMID:15965467
- PAC1 (Pac1p): located in, IDA PMID:12566428; IDA PMID:15965467
- PAC11 (dynein intermediate chain): located in, IDA PMID:15642746; IDA PMID:21633107
- STU1 (Stu1p): is active in, IBA

Further genes annotated to more specific terms (3):
- FIN1 (Fin1p)
- CIN8 (kinesin motor protein CIN8)
- SPC72 (gamma-tubulin complex subunit SPC72)
